Organism: Homo sapiens
Source: Alliance of Genome Resources disease annotations
Evidence codes: IAGP association of genotype and phenotype; IEA electronic annotation

Associated genes (1):
- ATP7A (ATPase copper transporting alpha): implicated via orthology, IEA based on Atp7a (Mmu) | implicated, IAGP PMID:20170900; IAGP

Disease: X-linked distal spinal muscular atrophy 3
A spinal muscular atrophy characterized by slowly progressive atrophy and weakness of distal muscles of hands and feet with absence of cognitive, pyramidal, or sensory impairment that has material basis in homozygous or hemizygous mutation in ATP7A on Xq21.1.
Identifier: DOID:0111196
Synonyms: ATP7A-related distal motor neuropathy; DSMAX; HMNX; SMAX3; X-linked dHMN3; X-linked distal hereditary motor neuronopathy
Parent terms: is a X-linked recessive disease; is a spinal muscular atrophy
